Organism: Homo sapiens
Source: MSigDB 2026.2.Hs, Human Phenotype Ontology

Members (7):
- NEK1 (NIMA related kinase 1)
- FGF4 (fibroblast growth factor 4)
- WDR19 (WD repeat domain 19)
- IFT172 (intraflagellar transport 172)
- DYNC2I1 (dynein 2 intermediate chain 1)
- WDR35 (WD repeat domain 35)
- DYNC2I2 (dynein 2 intermediate chain 2)

Gene set: HP_THORACIC_DYSPLASIA
Thoracic dysplasia
Exact source: HP:0006644
